Organism: Homo sapiens
Source: miEAA, miRTarBase mature

microRNAs (17):
- hsa-miR-103a-3p
- hsa-miR-107
- hsa-miR-10a-5p
- hsa-miR-10b-5p
- hsa-miR-1184
- hsa-miR-203a-3p
- hsa-miR-302c-5p
- hsa-miR-3143
- hsa-miR-4310
- hsa-miR-504-5p
- hsa-miR-510-3p
- hsa-miR-543
- hsa-miR-552-5p
- hsa-miR-590-3p
- hsa-miR-7157-5p
- hsa-miR-769-5p
- hsa-miR-7848-3p

microRNA set: GPCPD1
